# Golgi to lysosome transport (GO:0090160)

Organism: Homo sapiens
Source: miEAA, GO Annotations indirect mature

microRNAs (227):
hsa-miR-1-3p, hsa-miR-101-3p, hsa-miR-103a-3p, hsa-miR-106b-5p, hsa-miR-107, hsa-miR-1184, hsa-miR-1185-5p, hsa-miR-1197, hsa-miR-122-5p, hsa-miR-1224-3p, hsa-miR-1224-5p, hsa-miR-1227-3p, hsa-miR-125b-5p, hsa-miR-1273h-5p, hsa-miR-128-3p, hsa-miR-129-5p, hsa-miR-1293, hsa-miR-1299, hsa-miR-130b-3p, hsa-miR-1321, hsa-miR-1343-5p, hsa-miR-139-3p, hsa-miR-144-3p, hsa-miR-145-5p, hsa-miR-150-5p,
hsa-miR-155-5p, hsa-miR-17-5p, hsa-miR-181a-5p, hsa-miR-181b-5p, hsa-miR-181c-5p, hsa-miR-181d-5p, hsa-miR-186-3p, hsa-miR-186-5p, hsa-miR-193a-3p, hsa-miR-193b-3p, hsa-miR-1976, hsa-miR-19a-3p, hsa-miR-19b-3p, hsa-miR-204-5p, hsa-miR-20a-5p, hsa-miR-20b-5p, hsa-miR-211-5p, hsa-miR-2114-5p, hsa-miR-2116-3p, hsa-miR-218-5p, hsa-miR-22-3p, hsa-miR-222-3p, hsa-miR-223-5p, hsa-miR-23a-3p, hsa-miR-23a-5p,
hsa-miR-2681-3p, hsa-miR-2681-5p, hsa-miR-27a-3p, hsa-miR-27b-3p, hsa-miR-301a-3p, hsa-miR-30b-3p, hsa-miR-30b-5p, hsa-miR-30c-1-3p, hsa-miR-30c-2-3p, hsa-miR-3122, hsa-miR-3127-5p, hsa-miR-3133, hsa-miR-3160-3p, hsa-miR-3162-5p, hsa-miR-3194-5p, hsa-miR-323a-5p, hsa-miR-329-3p, hsa-miR-335-5p, hsa-miR-33a-5p, hsa-miR-34a-5p, hsa-miR-34c-3p, hsa-miR-3606-3p, hsa-miR-3616-5p, hsa-miR-362-3p, hsa-miR-3649,
hsa-miR-3659, hsa-miR-3664-5p, hsa-miR-3668, hsa-miR-3672, hsa-miR-3675-5p, hsa-miR-3689a-3p, hsa-miR-3689b-3p, hsa-miR-3689c, hsa-miR-3689d, hsa-miR-3691-3p, hsa-miR-370-3p, hsa-miR-374a-5p, hsa-miR-374b-5p, hsa-miR-376a-3p, hsa-miR-377-5p, hsa-miR-378a-3p, hsa-miR-379-3p, hsa-miR-383-3p, hsa-miR-3913-5p, hsa-miR-3918, hsa-miR-3927-5p, hsa-miR-3945, hsa-miR-411-3p, hsa-miR-421, hsa-miR-423-3p,
hsa-miR-4277, hsa-miR-4286, hsa-miR-4300, hsa-miR-4310, hsa-miR-4446-3p, hsa-miR-4483, hsa-miR-4486, hsa-miR-4487, hsa-miR-450a-1-3p, hsa-miR-4522, hsa-miR-4524a-3p, hsa-miR-455-3p, hsa-miR-4635, hsa-miR-4649-5p, hsa-miR-4651, hsa-miR-4656, hsa-miR-4680-3p, hsa-miR-4709-5p, hsa-miR-4710, hsa-miR-4713-5p, hsa-miR-4732-5p, hsa-miR-4739, hsa-miR-4744, hsa-miR-4751, hsa-miR-4756-5p,
hsa-miR-4761-5p, hsa-miR-4782-5p, hsa-miR-4786-3p, hsa-miR-4793-3p, hsa-miR-4795-5p, hsa-miR-484, hsa-miR-486-3p, hsa-miR-5004-5p, hsa-miR-508-5p, hsa-miR-513a-3p, hsa-miR-513a-5p, hsa-miR-513c-3p, hsa-miR-516b-5p, hsa-miR-519d-3p, hsa-miR-532-3p, hsa-miR-541-3p, hsa-miR-545-5p, hsa-miR-558, hsa-miR-5584-3p, hsa-miR-5586-3p, hsa-miR-5591-5p, hsa-miR-5681a, hsa-miR-5689, hsa-miR-5706, hsa-miR-573,
hsa-miR-574-5p, hsa-miR-576-3p, hsa-miR-576-5p, hsa-miR-582-5p, hsa-miR-586, hsa-miR-608, hsa-miR-6086, hsa-miR-6090, hsa-miR-6134, hsa-miR-615-3p, hsa-miR-622, hsa-miR-627-3p, hsa-miR-633, hsa-miR-6499-3p, hsa-miR-6512-3p, hsa-miR-6513-5p, hsa-miR-6516-3p, hsa-miR-6516-5p, hsa-miR-652-3p, hsa-miR-654-5p, hsa-miR-661, hsa-miR-6720-5p, hsa-miR-6726-5p, hsa-miR-6729-5p, hsa-miR-675-3p,
hsa-miR-6760-5p, hsa-miR-6779-5p, hsa-miR-6780a-5p, hsa-miR-6788-5p, hsa-miR-6799-5p, hsa-miR-6801-5p, hsa-miR-6808-5p, hsa-miR-6814-5p, hsa-miR-6815-5p, hsa-miR-6819-3p, hsa-miR-6827-5p, hsa-miR-6832-3p, hsa-miR-6832-5p, hsa-miR-6844, hsa-miR-6849-3p, hsa-miR-6851-5p, hsa-miR-6858-3p, hsa-miR-6864-3p, hsa-miR-6865-3p, hsa-miR-6865-5p, hsa-miR-6867-5p, hsa-miR-6877-3p, hsa-miR-6880-5p, hsa-miR-6885-3p, hsa-miR-6893-3p,
hsa-miR-7-5p, hsa-miR-7109-3p, hsa-miR-7110-3p, hsa-miR-7112-3p, hsa-miR-7113-5p, hsa-miR-7151-5p, hsa-miR-7156-3p, hsa-miR-7157-5p, hsa-miR-744-5p, hsa-miR-760, hsa-miR-766-3p, hsa-miR-7703, hsa-miR-7843-3p, hsa-miR-7847-3p, hsa-miR-7855-5p, hsa-miR-7977, hsa-miR-8060, hsa-miR-8485, hsa-miR-877-3p, hsa-miR-887-5p, hsa-miR-9-5p, hsa-miR-920, hsa-miR-92a-3p, hsa-miR-93-5p, hsa-miR-939-3p,
hsa-miR-939-5p, hsa-miR-96-3p
